Organism: Caenorhabditis elegans
Source: WormBase anatomy annotations

Genes expressed here (4):
- elt-6 (Transcription factor elt-6): WBPaper00004833
- hcp-3 (Histone H3-like centromeric protein hcp-3): uncertain, WBPaper00005281
- egl-18 (Putative transcription factor egl-18): WBPaper00004833
- ten-1 (EGF-like domain-containing protein;Teneurin-1;Tox-GHH domain-containing protein): WBPaper00025239

Structure: ABpraapapppp
embryonic cell
Identifier: WBbt:0006567
Parent terms: is a apoptotic cell; is a embryonic cell
